Organism: Schizosaccharomyces pombe
Source: Gene Ontology annotations
Aspect: biological process
Evidence codes: IBA biological aspect of ancestor; IEA electronic annotation

Genes annotated directly (4):
- sac12 (inositol polyphosphate phosphatase): involved in, IBA
- ymr1 (myotubularin family phosphatidylinositol-3-phosphatase): involved in, IBA
- fig4 (inositol polyphosphate phosphatase): involved in, IEA; IBA
- sac11 (inositol polyphosphate phosphatase): involved in, IBA

Genes annotated directly: involved in, IEA (4):
- inp53 (inositol polyphosphate phosphatase)
- syj2 (inositol-1,4,5-trisphosphate 5-phosphatase 2)
- syj1 (inositol-1,4,5-trisphosphate 5-phosphatase 1)
- tol1 (3'(2'),5'-bisphosphate nucleotidase/inositol-1,4-bisphosphate 1-phosphatase)

GO term: phosphatidylinositol dephosphorylation
The process of removing one or more phosphate groups from a phosphatidylinositol.
Identifier: GO:0046856
Synonyms: phosphoinositide dephosphorylation
Parent terms: is a phosphatidylinositol metabolic process; is a phospholipid dephosphorylation
